establishment of integrated proviral latency
Homo sapiens, Harmonizome dataset GO Biological Process Annotations 2015

A process by which the virus integrates into the host genome and establishes as a stable provirus or prophage. (Gene Ontology, GO_0075713)

Link: http://amigo.geneontology.org/amigo/term/GO:0075713
Set type: biological process

Genes (8):
PPIA, HMGA1, XRCC4, BANF1, XRCC5, XRCC6, PSIP1, LIG4
